HIV-1 M:J_SE9280: curated Gene Ontology annotations
Source: UniProt-GOA
Evidence codes: ISS sequence or structural similarity

clathrin-dependent endocytosis of virus by host cell (biological process, GO:0075512)
- env (Envelope glycoprotein gp160): involved in, ISS

fusion of virus membrane with host plasma membrane (biological process, GO:0019064)
- env: involved in, ISS

viral protein processing (biological process, GO:0019082)
- env: involved in, ISS

virion attachment to host cell (biological process, GO:0019062)
- env: involved in, ISS

host cell plasma membrane (cellular component, GO:0020002)
- gag (Gag polyprotein): located in, ISS
- env: located in, ISS

virion membrane (cellular component, GO:0055036)
- gag: located in, ISS
